Organism: Bos taurus
Source: Gene Ontology annotations
Aspect: biological process
Evidence codes: IBA biological aspect of ancestor; IEA electronic annotation

Genes annotated directly (3):
- CFAP46 (cilia and flagella associated protein 46): involved in, IEA
- RSPH6A (radial spoke head 6 homolog A): involved in, IEA
- RSPH4A (radial spoke head component 4A): involved in, IEA

Genes annotated directly: involved in, IBA (7):
- DNAH3 (dynein axonemal heavy chain 3)
- DNAH14 (dynein axonemal heavy chain 14)
- DNAH7 (dynein axonemal heavy chain 7)
- RSPH9 (radial spoke head component 9)
- DNAH2 (dynein axonemal heavy chain 2)
- DNAH11 (dynein axonemal heavy chain 11)
- DNAH6 (dynein axonemal heavy chain 6)

Genes annotated directly: involved in, IEA; IBA (5):
- TEKT1 (tektin 1)
- TEKT2 (tektin 2)
- TEKT3 (tektin 3)
- TEKT4 (tektin 4)
- TEKT5 (tektin 5)

Further genes annotated to more specific terms (111):
CFAP68, ARMC2, TPGS1, CFAP157, SPMIP11, SAXO4, SPMIP9, TTLL1, ATP2B4, CEP131, IFT81, CFAP144, CEP78, SPEM1, DRC7, SEH1L, DRC4, CFAP206, EFHC2, DNAH1, CFAP90, CFAP52, VDAC3, EFCAB9, CFAP45,
HOATZ, PFN4, CFAP53, CFAP210, CATSPER1, CFAP95, CFAP141, TTC21A, DNAAF11, KLC3, LRRC46, SORD, ATP1A4, CFAP126, ASB14, CFAP43, TEKTIP1, ZMYND12, TCTE1, RIBC2, CATSPERZ, EFCAB6, SPEF2, AKAP4, CFAP276,
TSSK6, SPMIP8, DNAJA1, YIF1B, AKAP3, SLC22A16, PRM3, DNAAF6, DNAAF5, TTC12, SLC9B2, CATSPER4, LRRC23, TEKTL1, TUBB4B, CATSPERD, EFHB, CIMIP2C, RIBC1, PACRG, CATSPERE, ROPN1, CCDC146, GK2, SPICE1,
CATSPER3, ENKUR, PIERCE1, EFHC1, TUBA1A, CFAP107, DNAH12, DRC9, CIMIP2A, CFAP251, CABS1, LZTFL1, PRSS55, CFAP161, SPMIP10, CFAP58, TTLL8, CCDC181, CFAP97D1, GARIN2, NME7, MEIG1, IQUB, CFAP20, ARMC12,
MNS1, SPACA9, PIERCE2, TSSK4, TNP1, CATSPER2, CFAP77, ROPN1L, SPAG8, CFAP61, SEPTIN12

GO term: cilium movement involved in cell motility
Movement of cilia mediated by motor proteins that contributes to the movement of a cell.
Identifier: GO:0060294
Parent terms: is a cilium movement; part of cilium-dependent cell motility
Child terms with annotated genes: flagellated sperm motility (119)
